Relations of Homo sapiens FLNB in curated interaction databases, through Pathway Commons

FLNB interacts with AAR2 (BioGRID) [PMID 28515276]; ABCE1 (BioGRID) [PMID 25659154]; ACTB (IntAct/BioGRID) [PMID 26496610]; ACTC1 (BioGRID) [PMID 30890647]; ACTG1 (BioGRID) [PMID 35831314]; AGR2 (BioGRID) [PMID 30575818]; AGRN (BioGRID) [PMID 29872149]; AHNAK (BioGRID) [PMID 26344197, 35831314]; AIFM1 (BioGRID) [PMID 35831314]; AIMP1 (BioGRID) [PMID 35831314]; AIMP2 (BioGRID) [PMID 31792442, 35831314]; ANLN (IntAct/BioGRID) [PMID 26496610, 31586073]; AP1B1 (BioGRID) [PMID 26344197]; AP1G1 (BioGRID) [PMID 26344197]; ARFIP1 (BioGRID) [PMID 26344197]; ARRB2 (IntAct/BioGRID) [PMID 28514442, 33961781]; ASB2 (BioGRID) [PMID 19300455]; ATF7IP (BIND/IntAct/HPRD) [PMID 15231748]; ATG9B (BioGRID) [PMID 34131310]; ATP1A1 (BioGRID) [PMID 35681168]; BAP1 (BioGRID) [PMID 35446349]; BASP1 (BioGRID) [PMID 26344197]; BCAR1 (IntAct) [PMID 28007913]; BIRC3 (BioGRID) [PMID 30948266]; BMI1 (IntAct) [PMID 34316702].
FLNB interacts with BRCA1 (BioGRID) [PMID 26831064]; BRF1 (BioGRID) [PMID 30413534]; BTF3 (BioGRID) [PMID 33644029]; CALCOCO2 (BioGRID) [PMID 33545068]; CALD1 (BioGRID) [PMID 35271311]; CALM1 (BioGRID) [PMID 35271311]; CALM2 (BioGRID) [PMID 35271311]; CALM3 (BioGRID) [PMID 35271311]; CAMK2D (IntAct) [PMID 29426014]; CAMK2G (IntAct/BioGRID) [PMID 32707033]; CAP1 (BioGRID) [PMID 35831314]; CAPZA2 (IntAct/BioGRID) [PMID 26496610]; CAPZB (BioGRID) [PMID 35271311]; CARM1 (BioGRID) [PMID 35831314]; CAST (BioGRID) [PMID 35831314]; CCDC8 (BioGRID) [PMID 24711643]; CCNF (BioGRID) [PMID 36114006]; CCT8 (BioGRID) [PMID 35831314]; CD247 (IntAct) [PMID 24502978]; CD274 (BioGRID) [PMID 36376293]; CDC73 (BioGRID) [PMID 27462432]; CDH1 (BioGRID) [PMID 25468996]; CDK2 (BioGRID) [PMID 21319273]; CDK5RAP2 (BioGRID) [PMID 29162697]; CDK9 (BioGRID) [PMID 26209609].
FLNB interacts with CFTR (IntAct/BioGRID) [PMID 26618866, 29924966, 36012204]; CHMP4B (BioGRID) [PMID 31586073]; CHMP4C (BioGRID) [PMID 31586073]; CIT (BioGRID) [PMID 31586073]; CKAP5 (BioGRID) [PMID 35831314]; COLGALT1 (BioGRID) [PMID 35831314]; CRK (IntAct) [PMID 17474147]; CSTB (BioGRID) [PMID 22939629]; CTBP1 (IntAct) [PMID 31041561]; CTTN (BioGRID) [PMID 35271311, 35831314]; CUL2 (BioGRID) [PMID 35831314]; CUL3 (BioGRID) [PMID 35563538, 35831314]; CUL7 (BioGRID) [PMID 24711643]; DBN1 (IntAct/BioGRID) [PMID 26496610]; DCAF15 (BioGRID) [PMID 31452512]; DCPS (BioGRID) [PMID 26344197, 29478914]; DCTN2 (BioGRID) [PMID 22863883]; DCTN3 (BioGRID) [PMID 22863883]; DDX5 (BioGRID) [PMID 35831314]; DHX15 (BioGRID) [PMID 35831314]; DOT1L (BioGRID) [PMID 35850772]; DPYSL2 (BioGRID) [PMID 35831314]; DSCAM (IntAct) [PMID 35914814]; DSP (BioGRID) [PMID 35831314]; DTX3 (BioGRID) [PMID 33403043].
FLNB interacts with DUSP23 (BioGRID) [PMID 28675297]; DVL2 (BIND) [PMID 10644691]; ECT2 (BioGRID) [PMID 31586073]; EEF1A1 (BioGRID) [PMID 35831314]; EFTUD2 (BioGRID) [PMID 28515276]; EIF4B (BioGRID) [PMID 35831314]; EIF4E (BioGRID) [PMID 35831314]; EIF4EBP1 (BioGRID) [PMID 26344197]; EPRS1 (BioGRID) [PMID 35831314]; ERBB2 (IntAct/BioGRID) [PMID 31980649]; ESR1 (IntAct/BioGRID) [PMID 21182205]; ESR2 (IntAct) [PMID 21182203]; EZH2 (BioGRID) [PMID 36517590]; FAM13A (IntAct) [PMID 31900205]; FANCD2 (BioGRID) [PMID 31180492]; FASN (BioGRID) [PMID 35831314]; FBLIM1 (BioGRID/HPRD) [PMID 12496242, 33961781]; FBXO43 (BioGRID) [PMID 34645483]; FGD5 (BioGRID) [PMID 33762435]; FKBP5 (BioGRID) [PMID 35831314]; FLNA (IntAct/BioGRID/HPRD) [PMID 12393796, 22939629, 26344197, 26496610, 35831314]; FLNC (BioGRID) [PMID 22863883]; FMNL1 (BioGRID) [PMID 23182705]; FN1 (IntAct/BioGRID) [PMID 19738201]; FXR1 (IntAct/BioGRID) [PMID 21653829].
FLNB interacts with FZR1 (BioGRID) [PMID 33306668]; G3BP1 (IntAct/BioGRID) [PMID 19615732, 26777405]; GABARAPL1 (IntAct) [PMID 20562859]; GARS1 (BioGRID) [PMID 35831314]; GART (BioGRID) [PMID 35831314]; GBF1 (BioGRID) [PMID 31519766]; GGA1 (BioGRID) [PMID 26344197]; GLDC (BioGRID) [PMID 34244482]; GP1BA (BioGRID/HPRD) [PMID 9651345]; GPC1 (BioGRID) [PMID 27576135]; GRB2 (IntAct) [PMID 12577067, 17474147]; GSTM3 (BioGRID) [PMID 35831314]; HARS1 (BioGRID) [PMID 35831314]; HAUS2 (IntAct/BioGRID) [PMID 24981860]; HDAC1 (BioGRID) [PMID 34709266]; HDAC6 (BioGRID) [PMID 35676659]; HNRNPA0 (BioGRID) [PMID 22939629]; HNRNPA3 (BioGRID) [PMID 35831314]; HNRNPDL (BioGRID) [PMID 35831314]; HNRNPH1 (BioGRID) [PMID 35831314]; HNRNPL (BioGRID) [PMID 28611215, 35831314]; HNRNPM (BioGRID) [PMID 22939629, 35831314]; HSPA1A (BioGRID) [PMID 32687490, 35831314]; HSPA1B (BioGRID) [PMID 32687490, 35831314]; HSPA5 (BioGRID) [PMID 35831314, 36042349].
FLNB interacts with HSPA6 (BioGRID) [PMID 35831314]; HSPA7 (BioGRID) [PMID 32687490, 35831314]; HSPA8 (BioGRID) [PMID 32687490, 35831314]; HSPA9 (BioGRID) [PMID 35831314]; HSPB1 (IntAct/BioGRID) [PMID 25277244]; HSPB7 (IntAct/BioGRID) [PMID 28514442, 33961781]; HSPH1 (BioGRID) [PMID 35831314]; IARS1 (BioGRID) [PMID 35831314]; INS (BioGRID) [PMID 32457219]; INSIG1 (BioGRID) [PMID 32322062]; IQGAP1 (IntAct/BioGRID) [PMID 26496610]; ISG15 (IntAct/BioGRID) [PMID 16009940, 19270716, 33024031]; ITGA4 (BioGRID) [PMID 22623428]; ITGB1 (BioGRID/HPRD) [PMID 11807098]; ITGB3 (BioGRID) [PMID 11807098]; ITGB3BP (IntAct/BioGRID) [PMID 26496610]; ITGB6 (BioGRID) [PMID 11807098]; KARS1 (BioGRID) [PMID 35831314]; KCTD9 (BioGRID) [PMID 36055981]; KDM1A (BioGRID) [PMID 34709266]; KIF14 (BioGRID) [PMID 31586073]; KIF20A (BioGRID) [PMID 31586073]; KIF23 (BioGRID) [PMID 31586073]; KRT18 (BioGRID) [PMID 35831314]; L1TD1 (IntAct) [PMID 25702638].
FLNB interacts with LAD1 (BioGRID) [PMID 33961781]; LARS1 (BioGRID) [PMID 35831314]; LEO1 (BioGRID) [PMID 22863883]; LGALS9 (BioGRID) [PMID 31995728]; LIMA1 (IntAct/BioGRID) [PMID 26496610]; LOXL2 (BioGRID) [PMID 31409639]; LRRC31 (BioGRID) [PMID 33005030]; LRRK2 (IntAct) [PMID 31046837]; MAD1L1 (BioGRID) [PMID 22863883]; MAP1LC3B (IntAct) [PMID 20562859]; MAP2K4 (BioGRID) [PMID 19270716]; MAP3K1 (IntAct/BioGRID) [PMID 19270716]; MAP3K4 (IntAct) [PMID 19270716]; MAP4 (BioGRID) [PMID 26344197, 35831314]; MAPK8 (IntAct/BioGRID) [PMID 19270716]; MAPRE1 (BioGRID) [PMID 35271311]; MAPT (IntAct) [PMID 35063084]; MARS1 (BioGRID) [PMID 35831314]; MAT2A (BioGRID) [PMID 35831314]; MCM2 (BioGRID) [PMID 25963833]; MCM5 (BioGRID) [PMID 25963833]; MDC1 (BioGRID) [PMID 22990118]; MDP1 (BioGRID) [PMID 28675297]; MEAK7 (BioGRID) [PMID 26344197]; MED4 (IntAct/BioGRID) [PMID 25281560].
FLNB interacts with MLH1 (IntAct/BioGRID) [PMID 20706999]; MYBPC2 (IntAct/BioGRID) [PMID 23414517]; MYC (BioGRID) [PMID 29467282, 35013218, 36424410]; MYH9 (IntAct/BioGRID) [PMID 26496610]; MYO18A (IntAct/BioGRID) [PMID 26496610]; MYO19 (IntAct/BioGRID) [PMID 26496610]; NCK1 (IntAct) [PMID 17474147]; NCL (BioGRID) [PMID 35831314]; NMD3 (BioGRID) [PMID 26344197]; NPHP1 (BioGRID/HPRD) [PMID 12006559]; NPM1 (BioGRID) [PMID 23402259]; NUDC (BioGRID) [PMID 35831314]; NUDCD2 (BioGRID) [PMID 32665550]; NUDT5 (BioGRID) [PMID 33961781]; NUP210 (BioGRID) [PMID 22939629]; NUP50 (BioGRID) [PMID 26344197]; NUPR1 (BioGRID) [PMID 32780723]; OBSL1 (BioGRID) [PMID 24711643]; OTUD1 (IntAct/BioGRID) [PMID 19615732, 36357400]; PABPC1 (BioGRID) [PMID 35831314]; PAK2 (BioGRID) [PMID 35831314]; PHAX (BioGRID) [PMID 35271311]; PHF21A (BioGRID) [PMID 34709266]; PHLPP1 (BioGRID) [PMID 33397691]; PIAS1 (BioGRID) [PMID 34537242].
FLNB interacts with PIH1D1 (BioGRID) [PMID 28515276]; PIK3R1 (IntAct) [PMID 17474147]; PINK1 (BioGRID) [PMID 31300519]; PLCG1 (IntAct) [PMID 17474147]; PLEKHA4 (BioGRID) [PMID 31091453]; PLEKHO1 (IntAct/BioGRID) [PMID 18230642, 18624398]; PLOD2 (BioGRID) [PMID 35831314]; PLS3 (BioGRID) [PMID 35831314]; PPP1CB (IntAct/BioGRID) [PMID 26496610]; PRC1 (BioGRID) [PMID 31586073]; PRDX3 (BioGRID) [PMID 35831314]; PRKN (BioGRID) [PMID 35256949, 35509820]; PRMT1 (BioGRID) [PMID 34728620]; PRRC2C (BioGRID) [PMID 35831314]; PSEN1 (IntAct/BioGRID/HPRD) [PMID 9437013]; PSEN2 (IntAct/BioGRID/HPRD) [PMID 9437013]; PSMD12 (BioGRID) [PMID 22863883]; PSMD14 (BioGRID) [PMID 30745168]; PSMD3 (BioGRID) [PMID 22863883]; PSMD6 (BioGRID) [PMID 35831314]; PTBP1 (BioGRID) [PMID 35831314]; PTEN (BioGRID) [PMID 26561776, 32249768]; PTPDC1 (BioGRID) [PMID 28675297]; PTPN12 (BioGRID) [PMID 28675297]; QARS1 (BioGRID) [PMID 35831314].
FLNB interacts with RAB1A (BioGRID) [PMID 35831314]; RAC1 (IntAct/BioGRID) [PMID 19270716]; RAD21 (BioGRID) [PMID 22145905]; RALA (IntAct/BioGRID) [PMID 26496610]; RAN (BioGRID) [PMID 35831314]; RARA (BioGRID) [PMID 23402259]; RARS1 (BioGRID) [PMID 35831314]; RBX1 (BioGRID) [PMID 35831314]; RICTOR (BioGRID) [PMID 35973513]; RNF123 (BioGRID) [PMID 29676528]; RNF2 (BioGRID) [PMID 24457600]; RNF20 (BioGRID) [PMID 35831314]; RNF216 (BioGRID) [PMID 34247365]; RNF7 (BioGRID) [PMID 35831314]; RRBP1 (BioGRID) [PMID 35831314]; RSU1 (BioGRID) [PMID 26344197]; RTF2 (BioGRID) [PMID 33961781]; S100A2 (BioGRID) [PMID 35831314]; SCARB2 (IntAct/BioGRID) [PMID 30833792]; SEC13 (BioGRID) [PMID 26344197]; SEPTIN6 (BioGRID) [PMID 26344197]; SEPTIN9 (BioGRID) [PMID 22939629]; SIRT6 (BioGRID) [PMID 24169447]; SIRT7 (BioGRID) [PMID 22586326]; SLFN11 (BioGRID) [PMID 33536335].
FLNB interacts with SMURF2 (BIND/IntAct/BioGRID/HPRD) [PMID 15231748]; SNCA (BioGRID) [PMID 36634849]; SPDL1 (BioGRID) [PMID 30258100]; SQSTM1 (BioGRID) [PMID 22863883]; STIP1 (BioGRID) [PMID 33239621]; STRAP (BioGRID) [PMID 35831314]; SUMO2 (BioGRID) [PMID 32786267]; SUZ12 (BioGRID) [PMID 24457600]; SYNPO (IntAct/BioGRID) [PMID 26496610]; TANC2 (BioGRID) [PMID 33961781]; TARDBP (BioGRID) [PMID 26344197]; TES (BioGRID) [PMID 28378594]; TEX101 (IntAct/BioGRID) [PMID 30097533]; TFCP2 (BioGRID) [PMID 31501420]; TIPARP (BioGRID) [PMID 35439318]; TRIM25 (IntAct/BioGRID) [PMID 22810585, 29117863]; TRIM37 (BioGRID) [PMID 33194618]; TRIM55 (BioGRID) [PMID 18157088]; TRIM67 (BioGRID) [PMID 36215168]; TSC22D2 (BioGRID) [PMID 27337956]; TSHR (BioGRID/HPRD) [PMID 8327473]; TUBA1A (IntAct) [PMID 27291054]; TUBB3 (IntAct) [PMID 27291054]; TXN (BioGRID) [PMID 35831314]; TXNL1 (BioGRID) [PMID 22863883].
FLNB interacts with UBA1 (BioGRID) [PMID 35831314]; UBE2L6 (IntAct) [PMID 19270716]; UBE2M (BioGRID) [PMID 28581483]; UBQLN1 (BioGRID) [PMID 33277362]; UBR4 (BioGRID) [PMID 22863883]; UFD1 (BioGRID) [PMID 26344197]; USP14 (BioGRID) [PMID 30425250]; VAT1 (BioGRID) [PMID 35831314]; VBP1 (BioGRID) [PMID 26344197]; VCAM1 (IntAct/BioGRID) [PMID 19738201, 22623428]; VCP (BioGRID) [PMID 22939629]; VIRMA (BioGRID) [PMID 29507755]; VMP1 (IntAct/BioGRID) [PMID 30833792]; WARS1 (BioGRID) [PMID 35831314]; WDR5 (BioGRID) [PMID 33022573]; WDR76 (BioGRID) [PMID 31353912]; XIAP (BioGRID) [PMID 36243803]; XPO1 (BioGRID) [PMID 35831314]; YAP1 (BioGRID) [PMID 31501420]; ZBTB18 (IntAct) [PMID 35800763]; ZC3H4 (BioGRID) [PMID 22939629]; ZNF598 (BioGRID) [PMID 28685749]; ZRANB1 (BioGRID) [PMID 35944360].